# DG(20:4(8Z,11Z,14Z,17Z)/20:3(8Z,11Z,14Z)/0:0)

Organism: Homo sapiens
Source: Harmonizome dataset HMDB Metabolites of Enzymes
Set type: metabolite
Association: protein-metabolite associations by manual literature curation
Measurement: association by literature curation

Genes (120):
- VAV1 (vav guanine nucleotide exchange factor 1)
- DEF8 (differentially expressed in FDCP 8 homolog)
- CDC42BPA (CDC42 binding protein kinase alpha)
- UNC13A (unc-13 homolog A)
- PRKCI (protein kinase C iota)
- PLCH1 (phospholipase C eta 1)
- DGAT1 (diacylglycerol O-acyltransferase 1)
- SGMS1 (sphingomyelin synthase 1)
- DAGLA (diacylglycerol lipase alpha)
- DGKG (diacylglycerol kinase gamma)
- LPL (lipoprotein lipase)
- MOGAT3 (monoacylglycerol O-acyltransferase 3)
- RAF1 (Raf-1 proto-oncogene, serine/threonine kinase)
- PLPP2 (phospholipid phosphatase 2)
- PGS1 (phosphatidylglycerophosphate synthase 1)
- UNC13B (unc-13 homolog B)
- AWAT1 (acyl-CoA wax alcohol acyltransferase 1)
- PNPLA2 (patatin like domain 2, triacylglycerol lipase)
- PNLIPRP3 (pancreatic lipase related protein 3)
- MOGAT2 (monoacylglycerol O-acyltransferase 2)
- ROCK1 (Rho associated coiled-coil containing protein kinase 1)
- CDS1 (CDP-diacylglycerol synthase 1)
- DGKZ (diacylglycerol kinase zeta)
- LIPF (lipase F, gastric type)
- RACGAP1 (Rac GTPase activating protein 1)
- PRKCB (protein kinase C beta)
- UNC13C (unc-13 homolog C)
- RAPGEF2 (Rap guanine nucleotide exchange factor 2)
- VAV2 (vav guanine nucleotide exchange factor 2)
- ARHGAP29 (Rho GTPase activating protein 29)
- PRKD1 (protein kinase D1)
- STAC3 (SH3 and cysteine rich domain 3)
- KSR2 (kinase suppressor of ras 2)
- PRKCQ (protein kinase C theta)
- RASSF5 (Ras association domain family member 5)
- PITPNM1 (phosphatidylinositol transfer protein membrane associated 1)
- PLCH2 (phospholipase C eta 2)
- PLCE1 (phospholipase C epsilon 1)
- PRKCE (protein kinase C epsilon)
- PLCB4 (phospholipase C beta 4)
- DAGLB (diacylglycerol lipase beta)
- PNLIPRP2 (pancreatic lipase related protein 2 (gene/pseudogene))
- PNLIPRP1 (pancreatic lipase related protein 1)
- MYO9B (myosin IXB)
- PRKCG (protein kinase C gamma)
- CHN2 (chimerin 2)
- PLCG1 (phospholipase C gamma 1)
- PNPLA3 (patatin like domain 3, 1-acylglycerol-3-phosphate O-acyltransferase)
- TRPC6 (transient receptor potential cation channel subfamily C member 6)
- ARHGEF28 (Rho guanine nucleotide exchange factor 28)
- RASGRP1 (RAS guanyl releasing protein 1)
- BRAF (B-Raf proto-oncogene, serine/threonine kinase)
- DGKB (diacylglycerol kinase beta)
- VAV3 (vav guanine nucleotide exchange factor 3)
- TRPC3 (transient receptor potential cation channel subfamily C member 3)
- CDS2 (CDP-diacylglycerol synthase 2)
- PRKD3 (protein kinase D3)
- CDIPT (CDP-diacylglycerol--inositol 3-phosphatidyltransferase)
- PRKD2 (protein kinase D2)
- SNTG1 (syntrophin gamma 1)
- LIPG (lipase G, endothelial type)
- PNLIP (pancreatic lipase)
- MYO9A (myosin IXA)
- PLCB1 (phospholipase C beta 1)
- PRKCZ (protein kinase C zeta)
- PRKCD (protein kinase C delta)
- KSR1 (kinase suppressor of ras 1)
- DGAT2L6 (diacylglycerol O-acyltransferase 2 like 6)
- PLEKHM1P1 (pleckstrin homology and RUN domain containing M1 pseudogene 1)
- MOGAT1 (monoacylglycerol O-acyltransferase 1)
- TNS2 (tensin 2)
- PDZD8 (PDZ domain containing 8)
- DGKE (diacylglycerol kinase epsilon)
- CHN1 (chimerin 1)
- DGKH (diacylglycerol kinase eta)
- PNPLA4 (patatin like domain 4, phospholipase and triacylglycerol lipase)
- RASSF1 (Ras association domain family member 1)
- GAL3ST1 (galactose-3-O-sulfotransferase 1)
- RASGRP3 (RAS guanyl releasing protein 3)
- PLCZ1 (phospholipase C zeta 1)
- PLEKHM3 (pleckstrin homology domain containing M3)
- DGKK (diacylglycerol kinase kappa)
- PCYT1A (phosphate cytidylyltransferase 1A, choline)
- RASGRP2 (RAS guanyl releasing protein 2)
- LIPE (lipase E, hormone sensitive type)
- CDC42BPG (CDC42 binding protein kinase gamma)
- STAC2 (SH3 and cysteine rich domain 2)
- PLCB2 (phospholipase C beta 2)
- SGMS2 (sphingomyelin synthase 2)
- DGKD (diacylglycerol kinase delta)
- CIT (citron rho-interacting serine/threonine kinase)
- ARHGAP45 (Rho GTPase activating protein 45)
- PRKCH (protein kinase C eta)
- PLEKHM1 (pleckstrin homology and RUN domain containing M1)
- RASGRP4 (RAS guanyl releasing protein 4)
- PLCB3 (phospholipase C beta 3)
- ARAF (A-Raf proto-oncogene, serine/threonine kinase)
- GMIP (GEM interacting protein)
- PLCD1 (phospholipase C delta 1)
- PLCG2 (phospholipase C gamma 2)
- PLPP3 (phospholipid phosphatase 3)
- DGKA (diacylglycerol kinase alpha)
- CHPT1 (choline phosphotransferase 1)
- AWAT2 (acyl-CoA wax alcohol acyltransferase 2)
- DGKI (diacylglycerol kinase iota)
- CDC42BPB (CDC42 binding protein kinase beta)
- TRPC7 (transient receptor potential cation channel subfamily C member 7)
- PLCD3 (phospholipase C delta 3)
- DGKQ (diacylglycerol kinase theta)
- ARHGEF2 (Rho/Rac guanine nucleotide exchange factor 2)
- DGAT2 (diacylglycerol O-acyltransferase 2)
- STAC (SH3 and cysteine rich domain)
- AKAP13 (A-kinase anchoring protein 13)
- AGK (acylglycerol kinase)
- ROCK2 (Rho associated coiled-coil containing protein kinase 2)
- LIPC (lipase C, hepatic type)
- CEL (carboxyl ester lipase)
- PRKCA (protein kinase C alpha)
- PLCD4 (phospholipase C delta 4)
- PLPP1 (phospholipid phosphatase 1)

Link: http://www.hmdb.ca/metabolites/HMDB07546
